TNF receptor (TNFR)
Therapeutic Target Database, clinical trial target

Synonyms: TNFR

Drugs by highest clinical status
Phase 1: ETX201 (antagonist)
Discontinued in Phase 3: Lenercept (modulator)
Terminated: BB-2275 (modulator)
